Gene set: chloride transport (GO:0006821)
Species: Caenorhabditis elegans
Database: WormEnrichr library GO Biological Process 2018
Set type: genes annotated to a Gene Ontology biological process

Genes (50):
acc-1 acc-2 acc-3 acc-4 avr-14 avr-15 B0303.11 clh-6 dat-1 F10E7.9 glc-1 glc-2 glc-3 glc-4 kcc-1 kcc-2 kcc-3 lgc-32 lgc-37 lgc-39 lgc-40 lgc-41 lgc-42 lgc-43 lgc-44
lgc-45 lgc-46 lgc-47 lgc-48 lgc-49 lgc-50 lgc-51 lgc-52 lgc-53 lgc-54 lgc-55 lgc-56 lgc-57 lgc-58 mod-1 nkcc-1 sulp-1 sulp-2 sulp-3 sulp-4 sulp-5 sulp-6 sulp-7 sulp-8 T04B8.5
